Structure: dorsomedial optic tract
Species: Danio rerio
Database: Alliance of Genome Resources curated wild-type expression
Identifier: ZFA:0000655
Synonyms: tractus opticus dorsomedialis
Parent terms: is a diencephalic white matter; part of optic tract
Aspect: zebrafish anatomy

Genes expressed here (7):
- alpl (alkaline phosphatase, biomineralization associated): (Adult, RNA in situ) PMID:32770041
- cdh6 (cadherin 6): (Adult, RNA in situ) PMID:25612302
- fbrsl1 (fibrosin like 1): (Juvenile:Days 30-44, RNA in situ) PMID:28626003
- id2a (inhibitor of DNA binding 2a): (Adult, RNA in situ) PMID:26107416
- mpz (myelin protein zero): (Adult, immunohistochemistry) PMID:21452240
- prl2 (prolactin 2): (Adult, RNA in situ) PMID:19584915
- zbtb18 (zinc finger and BTB domain containing 18): (Adult, RNA in situ) PMID:26107416
